BBOF1 (Homo sapiens): relations recorded in MSigDB transcription factor motif sets

BBOF1 has its expression controlled by CUX1; ONECUT1.